Pcd6 neuroblast
Drosophila melanogaster, Alliance of Genome Resources curated wild-type expression

Neuroblast 6 of the dorsal central protocerebrum.

Identifier: FBbt:00005869
Parent terms: is a dorsal central protocerebral neuroblast

Genes expressed here (1):
- tll (tailless): (embryonic stage 9, in situ reporter) PMID:12835380; (embryonic stage 11, in situ reporter) PMID:12835380; 1 more
